# Non-specific syndromic intellectual disability ORPHA:528084

Organism: Homo sapiens
Source: Enrichr library Orphanet Augmented 2021
Set type: genes associated with a disease
Resource: http://www.orphadata.org/

Genes (120):
- ABI2 (abl interactor 2)
- ACTL6A (actin like 6A)
- ACTL6B (actin like 6B)
- ADNP (activity dependent neuroprotector homeobox)
- AFF4 (ALF transcription elongation factor 4)
- AHCTF1 (AT-hook containing transcription factor 1)
- AKAP11 (A-kinase anchoring protein 11)
- ALMS1 (ALMS1 centrosome and basal body associated protein)
- ANKIB1 (ankyrin repeat and IBR domain containing 1)
- ANKRD17 (ankyrin repeat domain 17)
- ARPP19 (cAMP regulated phosphoprotein 19)
- BAZ1B (bromodomain adjacent to zinc finger domain 1B)
- BCLAF1 (BCL2 associated transcription factor 1)
- BCORL1 (BCL6 corepressor like 1)
- BDP1 (BDP1 general transcription factor IIIB subunit)
- BPTF (bromodomain PHD finger transcription factor)
- CAMSAP1 (calmodulin regulated spectrin associated protein 1)
- CAND1 (cullin associated and neddylation dissociated 1)
- CAPRIN1 (cell cycle associated protein 1)
- CCP110 (centriolar coiled-coil protein 110)
- CEP170 (centrosomal protein 170)
- CEP97 (centrosomal protein 97)
- CHD4 (chromodomain helicase DNA binding protein 4)
- CHD6 (chromodomain helicase DNA binding protein 6)
- CHD8 (chromodomain helicase DNA binding protein 8)
- CHML (CHM like Rab escort protein)
- CKAP5 (cytoskeleton associated protein 5)
- CLASP1 (cytoplasmic linker associated protein 1)
- CLASP2 (cytoplasmic linker associated protein 2)
- CLTC (clathrin heavy chain)
- CNOT6 (CCR4-NOT transcription complex subunit 6)
- CPSF6 (cleavage and polyadenylation specific factor 6)
- DDX6 (DEAD-box helicase 6)
- DHX36 (DEAH-box helicase 36)
- DHX9 (DExH-box helicase 9)
- DNM1L (dynamin 1L)
- DOCK3 (dedicator of cytokinesis 3)
- DYNC1H1 (dynein cytoplasmic 1 heavy chain 1)
- EXOC5 (exocyst complex component 5)
- FBXW11 (F-box and WD repeat domain containing 11)
- GTF2I (general transcription factor IIi)
- GTF3C4 (general transcription factor IIIC subunit 4)
- HUWE1 (HECT, UBA and WWE domain containing E3 ubiquitin protein ligase 1)
- ICE1 (interactor of little elongation complex ELL subunit 1)
- INTS2 (integrator complex subunit 2)
- IPO9 (importin 9)
- IREB2 (iron responsive element binding protein 2)
- KIDINS220 (kinase D interacting substrate 220)
- KIF1B (kinesin family member 1B)
- KMT2A (lysine methyltransferase 2A)
- KMT2E (lysine methyltransferase 2E (inactive))
- LMBR1 (limb development membrane protein 1)
- MATR3 (matrin 3)
- MED13 (mediator complex subunit 13)
- MIB1 (MIB E3 ubiquitin protein ligase 1)
- MYT1L (myelin transcription factor 1 like)
- NAA25 (N-alpha-acetyltransferase 25, NatB auxiliary subunit)
- NTNG1 (netrin G1)
- NUCKS1 (nuclear casein kinase and cyclin dependent kinase substrate 1)
- NUP153 (nucleoporin 153)
- PANK3 (pantothenate kinase 3)
- PDS5A (PDS5 cohesin associated factor A)
- PDS5B (PDS5 cohesin associated factor B)
- POLR3A (RNA polymerase III subunit A)
- PRRC2C (proline rich coiled-coil 2C)
- PSMD12 (proteasome 26S subunit, non-ATPase 12)
- PUM1 (pumilio RNA binding family member 1)
- PUS7 (pseudouridine synthase 7)
- QSER1 (glutamine and serine rich 1)
- RABEP1 (rabaptin, RAB GTPase binding effector protein 1)
- RALGAPB (Ral GTPase activating protein non-catalytic subunit beta)
- RANBP2 (RAN binding protein 2)
- RBM12 (RNA binding motif protein 12)
- RBM12B (RNA binding motif protein 12B)
- RC3H2 (ring finger and CCCH-type domains 2)
- RFX7 (regulatory factor X7)
- RLIM (ring finger protein, LIM domain interacting)
- RPRD1A (regulation of nuclear pre-mRNA domain containing 1A)
- SACS (sacsin molecular chaperone)
- SBNO1 (strawberry notch homolog 1)
- SCAF8 (SR-related CTD associated factor 8)
- SETD5 (SET domain containing 5)
- SLC39A10 (solute carrier family 39 member 10)
- SMARCA5 (SNF2 related chromatin remodeling ATPase 5)
- SMARCAD1 (SNF2 related chromatin remodeling ATPase with DExD box 1)
- SPAG9 (sperm associated antigen 9)
- SPIN1 (spindlin 1)
- SVBP (small vasohibin binding protein)
- TANC2 (tetratricopeptide repeat, ankyrin repeat and coiled-coil containing 2)
- TAOK1 (TAO kinase 1)
- TASOR2 (transcription activation suppressor family member 2)
- TCERG1 (transcription elongation regulator 1)
- TCF20 (transcription factor 20)
- TLK2 (tousled like kinase 2)
- TNPO1 (transportin 1)
- TNRC6A (trinucleotide repeat containing adaptor 6A)
- TP53BP1 (tumor protein p53 binding protein 1)
- TPR (translocated promoter region, nuclear basket protein)
- TRAPPC4 (trafficking protein particle complex subunit 4)
- TRIM33 (tripartite motif containing 33)
- TRIM37 (tripartite motif containing 37)
- TRMT1 (tRNA methyltransferase 1)
- TTC3 (tetratricopeptide repeat domain 3)
- U2SURP (U2 snRNP associated SURP domain containing)
- UBR5 (ubiquitin protein ligase E3 component n-recognin 5)
- UBXN7 (UBX domain protein 7)
- USP34 (ubiquitin specific peptidase 34)
- USP37 (ubiquitin specific peptidase 37)
- USP9X (ubiquitin specific peptidase 9 X-linked)
- WDFY3 (WD repeat and FYVE domain containing 3)
- XPO1 (exportin 1)
- XPR1 (xenotropic and polytropic retrovirus receptor 1)
- YEATS2 (YEATS domain containing 2)
- YLPM1 (YLP motif containing 1)
- ZC3H14 (zinc finger CCCH-type containing 14)
- ZFR (zinc finger RNA binding protein)
- ZMIZ1 (zinc finger MIZ-type containing 1)
- ZMYM4 (zinc finger MYM-type containing 4)
- ZNF609 (zinc finger protein 609)
- ZZZ3 (zinc finger ZZ-type containing 3)
